Organism: Homo sapiens
Source: Enrichr library BioPlex 2017
Set type: proteins that physically interact with the named protein or belong to its complex
Resource: http://bioplex.hms.harvard.edu/

Genes (13):
ALAS1, ATPAF2, CDC27, CLPP, GLDC, MMAB, NDUFAF5, PCYOX1, PDSS1, PDSS2, PSME4, TTC19, ZMPSTE24

Set: FDPS
